Organism: Schizosaccharomyces pombe
Source: PomBase single-locus phenotype annotations

Genes whose perturbation gives this phenotype (3):
- pmk1 (MAP kinase Pmk1): pmk1delta (deletion, Western blot assay) PMID:28515144
- atf1 (Atf-CREB family transcription factor Atf1): atf1delta (deletion, Western blot assay) PMID:28515144
- sty1 (mitogen-activated protein kinase Sty1): sty1delta (deletion, Western blot assay) PMID:28515144

Phenotype: increased duration of protein phosphorylation during cellular response to osmotic stress
A cellular process phenotype observed in the vegetative growth phase of the life cycle in which the duration of protein phosphorylation is longer than normal during a cellular response to osmotic stress. All phosphorylation may be affected, or only phosphorylation of specific proteins, or even specific sites within specific proteins.
Identifier: FYPO:0006718
Synonyms: increased duration of protein phosphorylation during cellular response to osmotic stress during vegetative growth; prolonged protein phosphorylation during cellular response to osmotic stress
Parent terms: is a increased duration of protein modification during vegetative growth
